fibroma
Homo sapiens, Alliance of Genome Resources disease annotations

A connective tissue benign neoplasm composed of fibrous or connective tissues that derives from mesenchymal tissue.

Identifier: DOID:0050871
Synonyms: fibromas; fibromatoses; fibromatosis; Fibromyxoma; fibromyxomas; myxofibroma
Parent terms: is a connective tissue benign neoplasm; is a Fibrous Tissue Neoplasms
Child terms with annotated genes: uterine fibroid (13); ossifying fibroma (1); Aggressive Fibromatosis (1)
Evidence codes: IAGP association of genotype and phenotype; IEA electronic annotation; IEP expression pattern

Associated genes (5):
- ANTXR2 (ANTXR cell adhesion molecule 2): implicated, IAGP PMID:14508707
- BRF1 (BRF1 general transcription factor IIIB subunit): implicated via orthology, IEA based on Brf1 (Rno)
- CCN2 (cellular communication network factor 2): marker, IEP PMID:19366727
- PDGFRA (platelet derived growth factor receptor alpha): implicated, IAGP
- SERPINE1 (serpin family E member 1): implicated, IAGP PMID:17160433

Further genes annotated to more specific terms (15):
ADA, APC, BCL2L1, BET1L, COL4A1, COL4A2, COL6A3, DAPK1, GSTM5, IRS1, MEN1, NTM, NUAK1, TNRC6B, TSC2
